chr12 47176953 47177178
Sus scrofa, miEAA, miRBase Cluster precursor

microRNAs (2):
ssc-mir-451, ssc-mir-144
